Mucor thermohyalospora: curated Gene Ontology annotations
Source: UniProt-GOA
Evidence codes: IDA direct assay

aspartic-type endopeptidase activity (molecular function, GO:0004190)
- C0HLM5 (Mucorpepsin): enables, IDA PMID:22135901

proteolysis (biological process, GO:0006508)
- C0HLM5: involved in, IDA PMID:22135901
